sulfaquinoxaline
Homo sapiens, DSigDB

Evidence: PubChem bioassay activity

Targets (1):
- AR (androgen receptor): Potency 33.4915 uM
